Disease: Childhood-onset truncal obesity
Species: Homo sapiens
Database: DisGeNET, all sources
UMLS: C1859846
Class: Finding

Score 0.3 or more (1):
- ALMS1 (ALMS1 centrosome and basal body associated protein)

Score 0.1 to 0.3 (10):
- BBS1 (Bardet-Biedl syndrome 1)
- MC4R (melanocortin 4 receptor)
- PCSK1 (proprotein convertase subtilisin/kexin type 1)
- POMC (proopiomelanocortin)
- SYNGAP1 (synaptic Ras GTPase activating protein 1)
- PHIP (PHIP subunit of CUL4-Ring ligase complex)
- INPP5E (inositol polyphosphate-5-phosphatase E)
- IRAK1BP1 (interleukin 1 receptor associated kinase 1 binding protein 1)
- VPS13B (vacuolar protein sorting 13 homolog B)
- ZDHHC24 (zDHHC palmitoyltransferase 24)
